Organism: Mus musculus
Source: Mouse Genome Informatics, Mammalian Phenotype annotations of single-gene genotypes

Genes whose perturbation gives this phenotype (3):
- Esrra (estrogen related receptor, alpha): Esrra<tm1Vgi>/Esrra<tm1Vgi> PMID:14585956
- Gamt (guanidinoacetate methyltransferase): Gamt<tm1Isb>/Gamt<tm1Isb> PMID:15028668
- Lgals12 (lectin, galactose binding, soluble 12): Lgals12<tm1Ftl>/Lgals12<tm1Ftl> PMID:21969596

Phenotype: increased percent water in carcass
more than the normal total amount of water retained in the body measured post mortem
Identifier: MP:0000679
Synonyms: increased percentage water in carcass
Parent terms: is a abnormal body water content
